Transcription factor: Zfp606 (zinc finger protein 606)
Species: Mus musculus
Database: DoRothEA, low-confidence levels D and E
Confidence scale: A (highest, curated) to E (lowest, predicted from motifs or co-expression)

Confidence E, negative mode of regulation (224):
Zkscan4, Mthfd2l, Vmn1r82, Csad, Cyp2r1, Vmn1r84, Zfp62, Hmgn3, Mterf1b, Zfp72, Efhc1, Commd3, Tctn1, Parp2, Dus4l, Thumpd2, Vmn1r238, Vmn1r83, Dusp28, Ccdc122, Sh2b1, Zfp874b, Zfp874a, Epm2aip1, Agk,
Ndufaf6, Ift81, Mapkapk5, Nudt13, Pigb, Zfp160, Vmn1r3, Upf3a, Gopc, Zfp507, Acp6, Ppwd1, Vmn1r76, Tnrc6a, Zfp383, Rbm45, Scyl3, Wdr88, Caps2, L3mbtl1, Cox18, Clk2, Edrf1, Zfp605, Angel2,
Ptgr2, Bbs4, LTO1, Zfp708, Mtf2, Dmac2l, Rbm43, Zfp493, Zfp839, Mterf2, Setdb1, Zfp455, Zfp7, Clhc1, Lrig2, Zfp180, Pan3, Cul5, Zfp58, Mterf1a, Zfp87, Inca1, Coq6, Zfp595, Zfp182,
Mks1, Spryd4, Zkscan6, Rsbn1l, Rsl1, Cep44, Saxo2, Ctps2, Lca5l, Zbtb26, Etaa1, Iqcc, Krit1, Cops7b, N4bp2l2, Ttc12, Epx, Ermard, Relch, Rabl2, Mfsd8, Tmed4, Setd4, Vmn1r78, Zmym6,
Mtx3, Zfp112, Zfp953, Trim13, Frs3, Zc3h8, Pex1, Tia1, S100pbp, Tmem116, Vmn1r77, Fcsk, Zfp78, Zfp457, Coa5, Cox19, Nrde2, Ttc34, Vps52, Ermardl2, Fam228b, Nr2c2, Eid2b, Sepsecs, Gigyf1,
Ankrd49, Zik1, Fosl1, Vmn1r80, Mettl3, Nsmce4a, Mettl25b, Zfp61, Nutm2, Ak9, Zscan25, Zfp251, Anxa9, Mrs2, Ankmy1, Nudt6, Gtf2ird2, Saxo6, Psme3ip1, Zfp738, Mlh3, Vmn1r2, Ralgps1, 3110040N11Rik, Golga1,
Wbp2nl, Vmn1r261, 5730455P16Rik, Patz1, Zkscan3, Zfp273, 0610030E20Rik, Rnpc3, Cbr4, Zfp456, Zfp446, Efcab7, Rbm39, Zfy1, Kat14, Cox11, Rwdd3, Ttc32, Trmt10b, Poli, Zfp14, Kin, Slf2, Alg10, Ppp1r3e,
Poc5, Zdhhc6, Fahd2a, Fbxo22, Carf, Zscan12, Snx15, Arfgap2, Rcor3, Vmn1r75, Zfp212, Ankzf1, Mterf4, Ccdc191, Vmn1r74, Tmem80, Lyplal1, Zfp169, Zfy2, Zranb2, Zfp85, Zfp11, Letmd1, Mettl17, Ttc17,
Nudt12, Vmn1r73, Zfp30, Asah2, Zmym1, Zfp28, Vmn1r72, Rnf170, Zfp429, Agbl3, Rnpep, Setd6, Hars2, Vmn1r79, Hexim2, Tceanc, Ddx17, Clk4, Armcx4, Tas2r108, Sirt3, Vmn1r81, Dido1, Pde6c
